Organism: Homo sapiens
Source: Harmonizome dataset CCLE Cell Line Gene Expression Profiles
Set type: cell line
Association: gene-cell line associations by differential expression of gene across cell lines
Measurement: gene expression by microarray

High expression (422):
NPPB, TRIM17, AGER, KRT34, MRPL28, DCAF12L1, FGF18, FTSJ1, MMP15, ANKS3, LINC02901, EZR, LOC100505942, LRRC1, HMOX2, DKFZP434J0226, XIRP1, LOC100506571, PGP, CFAP410, FHIP2A, RTP3, KLHL31, RSPH3, CCER1,
HYI, QSOX1, DHDDS, PTGIS, UQCC4, TMEM98, REC114, CLEC4GP1, EMX1, C10orf67, SPEG, TANGO6, WDR27, TMEM151A, TSPAN16, ERGIC1, NME3, HCN4, PINK1, WDR44, MRPS14, MAEA, LOC100507480, EDN2, FOLR3,
FLNC, TSPAN17, TRIM6, HNRNPAB, NUB1, STK10, CHMP2B, STEAP3, DPP9, GNAI1, SERPINC1, NEU2, ABL2, GPSM1, LOC100268168, CHCHD2, B4GALT4, RHOT2, NSDHL, NSUN6, ZDHHC8BP, DDX41, SFXN1, PKP4, LOC151760,
NPBWR1, LEMD2, NCOR2, ZPLD1, INSL3, LRRN4, NKX2-8, MAPK4, TSR3, PTDSS2, YWHAH-AS1, CABP2, BRICD5, FCHO1, NUDCD2, CHTF18, DYSF, VPS9D1, MIDN, TMEM9, C4BPB, RUFY1, AJAP1, KIR2DL1, GFER,
DAGLA, CRB2, ARHGEF16, DIS3L2, VWA7, TRAPPC2L, EIF4G1, BCAR1, ACO1, CA9, E4F1, C10orf62, BNIP1, PRELID1, ARHGAP35, ECI1, TBL3, VRTN, KCNK16, PEMT, CRYBG2, SLC7A7, AVPR1B, PAQR9, IWS1,
GAL3ST3, PIGQ, OXSR1, C19orf81, MAP7D3, HGFAC, CSRP3, MYRF, DYNLL1, C5orf63, APOL2, RPUSD1, LMAN2, SLC2A6, ADGRB1, TOR1AIP2, AP3D1, SRRM3, PPP1R26, NKPD1, RASSF7, ECI2, CADM4, KREMEN2, KCNK4,
SLC5A11, FLYWCH2, CLDN15, BRPF3, LOC100652999, MRPS34, TMEM43, KCNQ1OT1, METTL13, PODXL, RNPEP, DHODH, CCRL2, KLK14, SDS, VARS1, UPK1B, AKR7A3, USP40, IGBP1, RADX, FAM50B, IL34, ADAMTS16, ASPM,
MPG, SPRN, TXNRD2, PRDX6, GRIN1, DGKD, CCNYL2, ERVFRD-1, WTIP, KCNIP3, ABCA7, ACBD6, FSTL3, PLA2G2F, LOC100652768, TSPAN9, COL4A6, AFAP1L1, KIF4A, TMEM248, AKIP1, VMA22, FAM50A, UBE2I, RIN1,
BPIFA3, WT1, LHX4, TMCO1, DNMT3L, LGALS8-AS1, ZRANB2-AS1, BRD9, EBP, ASPHD1, SARDH, DSCR10, DNASE1, ZC3H7B, TPPP, IL17B, FBXL18, HCG4, FBXL9P, INHBB, DENND2A, SIPA1L3, PNCK, LOC145694, RIPOR1,
TYW1, NUDC, HACD1, SRRM2, TSSK6, MGAT1, GPT, MRPL55, ISOC2, GALR3, ZBTB12, GAL3ST2, B4GALT7, SPACA4, MORN1, WDR90, ARHGEF18, AWAT1, ALDOA, PHF24, CHRNB2, PRAMEF11, CAMSAP2, HK3, LOC93622,
FAM20B, SLC22A5, ADAMTS3, PIGC, AQP7, LOC100505978, ADM2, CCDC85C, ADAMTS13, CASP16P, GPR161, OVOL3, KLHL36, SPRY3, MLN, COPG1, LAS1L, UBL4A, MRNIP, ELF4, UBQLNL, CDK18, GLTPD2, IGHV4-34, DHCR24,
TMEM109, THOC6, JPH2, SUPT5H, DAW1, RARS1, DENND10P1, XPO6, TRIM56, SIGLEC11, DUSP1, KCNG2, JOSD1, USB1, LSG1, IGFN1, APH1B, GAL3ST1, SFTA1P, AHNAK, YJEFN3, DXO, GALNT9, SNX24, FSCN1,
FAM99B, SUCO, GRWD1, ARC, TBX19, STX1B, FEZ2, MYL12A, HOXB1, NPY4R, LOC100506929, CCT7, APOL1, HOXD9, PLCH2, SLC41A2, BOD1, MPRIP, CHRDL2, SLC6A18, MAGEB2, PGK1, PPFIA4, C20orf181, NACC1,
PLCB3, CSF2RA, MTCL1, USHBP1, SKIC2, FER1L4, TMEM250, GPR135, HMMR, CBARP, APOA5, LOC100288911, ZNF500, GPKOW, PDGFB, RPRM, OGFRL1, SSR4P1, HJURP, CARNS1, TEKT5, SLX9, FAABTP, PAQR4, CLPTM1L,
MYH9, NOVA2, PIGS, PRX, UBR4, NDOR1, LRRC45, WDR46, LGALS2, CENPL, FN3K, TOMM22, SLC1A3, HDAC10, PDLIM2, LOC100505498, ABTB2, STPG4, MSRB2, MEAK7, CCNF, SDF2, AMDHD2, MRPS10, SYTL3,
POLDIP2, DSCAML1, NXNL2, WFIKKN1, CYP2A7, MUC12, PRRC2C, ABCF3, SSUH2, SLC4A9, CRYAA, HARS2, PRSS53, PPME1, PIEZO2, GZMM, CHMP1A, C5orf46, TRIM39, SPDL1, STK25, DUS2, TMEM239, GMPPA, MIR1-1HG,
NYX, CFAP45, SPR, PRKCG, SFTPC, USP14, NHP2, ADGRA1, ROR1, KRABD4, LINC02915, ERCC3, PRPF6, TEDC2, ZNF584, PSMC3, LOC100126784, NME7, KLHL40, ITLN1, FOXL1, CFAP47

Low expression (457):
DIS3L HMBOX1 KRTAP2-4 MIR4453HG LOC388882 LOC100506379 NME9 CEACAM8 STARD6 OCA2 ENTPD4 GATAD2B KLHL3 RPRD2 SACK1B ZNF561 MBD6 MUC15 UBAP2L ZNF876P HIGD1A ELAVL2 BPIFA4P SUGT1P3 MMP3
PP12613 KRTAP9-4 CNOT4 DDX42 GABRA4 TRMT10A ARMCX4 PIAS1 OGN NCSTN TNKS2 KCNK2 MGC16275 ENTPD3 FLJ32790 FBXW7 CNKSR2 R3HDM2 PROX1 NSD3 OPALIN HERC1 COL1A2 RNFT1 ATM
TET1 MNX1 C1orf56 LOC100130219 ETFRF1 ZNF266 LRRC70 TOR3A UVRAG PER2 LAG3 BRD10 HOOK3 MYCL POFUT3 KDM2B ARG2 ABHD17B VAT1L ZBTB6 LINC00309 PPP4R3C LOC100506122 NAA35 LRIF1
ZMYM6 CYP7B1 IFI30 IGLV3-25 MANEAL HERC3 ARG1 RGS22 LOC286370 DBT BLOC1S1 MYO9A CCDC8 IL2RG LIN28A LHX8 ZNF615 ZNF662 SNRNP35 HAL ZNF614 PLA1A DBIL5P2 OTX2-AS1 MXD1
UHRF2 PCDHB4 ADIPOQ TYRP1 SPRR2A CCDC32 CSMD2 EZH1 PCAT4 CC2D2A C20orf202 INTS7 NYAP1 GDF11 TMEM176B SULT1A1 ZNF426 OR1J2 VPS45 ATP6V1B2 ASIC2 KIF13B PLPPR5 ERP29 SYT14
LOC100506351 ZNF687 GSTZ1 THAP1 SNORC MEP1B ZNF568 CECR3 COX11 PAQR8 P2RX6 ATXN2 SETD2 TASP1 ATP5F1C CAGE1 RNF170 GRHL3 MNT DNAH10 RARB BRD1 TAAR3P KAT6B FGF4
H2AC15 LOC100128554 OR6W1P CLEC1A LARP1 STON2 KAT6A PTPRA RBMXL1 ERMN ARNT PYGO2 ERLIN1 GNRHR ZNF385A BPTF CNOT2 SLAMF6 PLPPR4 PTPN7 IGFL2 TEX2 SRCIN1 ZKSCAN8 GK2
GLDN SPAM1 TP63 RFTN2 PRSS54 OR1D2 CLEC12B PPM1D TRHR ZNF583 NCOA2 RAD17 SNX11 CBLL1 MARCHF1 LOC100505878 LINC01148 ZIC3 GNA13 LOC100652931 LOC441025 STMP1 BMP5 KNG1 PPA1
RAB39A SPTSSA GPR52 PEAK1 LOC100507217 RAP1A LYG2 CHRNA9 FBXL20 JAK2 FAM182B PRSS3 PTRH1 ATP10B USP5 RAB3C LOC400655 TRDC UBAC2-AS1 STAG3 CD4 LSAMP EPS15 NEUROD1 LOC729506
TNMD G6PC1 PPIP5K1 PARS2 SF3B4 TEX26 BTBD2 FAM227B NSG2 GDI2 HECTD3 SYPL2 SLC25A18 TEP1 EFHC2 SSBP3 KCNV2 TRIR PPP2R2A SNHG6 TMEM72-AS1 ERI3 C6 CYSLTR2 SCG3
MAGOH PLCD1 CD33 ZFYVE26 RAB6A STATH LOC727924 PKD1L1 TMPRSS11B SCAPER SLC30A8 MAVS IFNA2 WNT11 SMARCB1 KCNMB1 MPEG1 KRTAP4-1 TRIM78P TIGD3 AMZ2P1 ZNF652 CCDC17 C1orf50 EYA2
CCDC89 NETO2 GLYAT CCNI LOC100507389 ZNF236 CD19 RABEP1 USP24 LINC00589 NEUROD6 MTMR11 SRD5A1 OTP KHDRBS2 HOTTIP MAST4 OR8G1 IRF2BP1 OR10H1 TEX55 LOC100130856 CLCA2 NF1 OR4D1
MATCAP1 SHISA3 TUBAL3 YPEL2 TPM3 TMEM69 TMEM35B CTAGE1 PMF1 SLCO6A1 KDM5D NEFM LOC388942 TRERF1 TCN1 C6orf58 NSAP11 TASOR2 OR51I2 CRACR2A AAAS IVL ADAM5 LOC100506606 ANGEL2
KAT14 CCDC178 ABHD13 NICOL1 PBRM1 VDAC3 SPATA31G1 HPGD MSI2 MRPS21 PP12719 CIDEB RBM17 OPRPN NFYA PLA2G3 MS4A6A GANC TENT2 MFAP3 PCBP2 LMO3 STXBP3 TAS2R41 GBGT1
GKN2 AHCYL2 LYSMD1 PROK2 SYNJ1 EFS NXPH2 ZNF544 GNPAT ARPP21 USP6NL IDI2-AS1 DMRT1 MED26 FNTA TRAPPC1 DET1 SPZ1 IBA57 BAG4 CCN6 NAPA RFX5 NFX1 C5orf58
DENND4C MROH8 PCM1 KBTBD12 CD48 MMAA PRDM13 FAM149B1 FLT1 MRPL30 VHL FAM124B ZDHHC6 IARS1 CEACAM6 RETREG3 ARSB ZNF572 ITIH2 POLR3D SMAP2 SLC4A1 DIO1 LRRC72 SLITRK6
C2orf42 PITPNC1 GPBP1L1 C22orf39 TSPAN1 CYP2B6 VPS33A JAM3 ZNF557 SLC9B2 SLC25A16 PPP6R2 DHRS11 FAM161B HIRA RIBC1 S100A7A LOC400620 IGSF5 PRKG2 MIR4500HG IKZF4 H1-0 LINC00301 ZNF836
WFDC5 GPX2 MS4A1 ARHGAP24 ISCA1 LOC100505685 LOC100507291 ELP3 LGALS4 NAA11 ZNF563 SLC12A5 MCPH1 IL12RB2 SCAI LOC100506236 SPOP KIN TRAV20 SOWAHA ETV3 LOC148709 PHACTR4 SCN5A AKR1E2
ALDH6A1 C12orf42 SERF2 TULP2 LURAP1 WDR89 CATSPERT

Gene list: SLR25
cell line derived from kidney (Cancer Cell Line Encyclopedia)
